Organism: Homo sapiens
Source: Enrichr library Tabula Sapiens
Set type: marker genes of a cell type
Resource: https://tabula-sapiens-portal.ds.czbiohub.org/

Genes (102):
ACKR1 ADAMTS1 B2M CCL23 CCL4 CD59 EEF1A1 EIF1 FAU FTH1 GAPDH GPX3 H3-3B HLA-A HMOX1 HSP90AA1 HSP90AB1 HSPA1A HSPA1B HSPA8 IFITM3 IGFBP7 ITM2B JUND MT-ATP6
MT-CO1 MT-CO2 MT-CO3 MT-CYB MT-ND1 MT-ND2 MT-ND3 MT-ND4 MT-ND5 NFKBIA PTMA RACK1 RPL10A RPL11 RPL12 RPL14 RPL15 RPL18 RPL18A RPL19 RPL21 RPL23A RPL26 RPL28 RPL29
RPL3 RPL30 RPL32 RPL34 RPL35 RPL35A RPL36 RPL37 RPL37A RPL39 RPL41 RPL5 RPL6 RPL7A RPL8 RPL9 RPLP1 RPLP2 RPS13 RPS14 RPS15 RPS15A RPS16 RPS18 RPS19
RPS2 RPS21 RPS23 RPS24 RPS25 RPS26 RPS27 RPS27A RPS28 RPS29 RPS3 RPS3A RPS4X RPS6 RPS7 RPS8 RPS9 RPSA SELE SPARCL1 TMSB10 TMSB4X TPT1 TSC22D1 TXNIP
UBA52 VIM

Gene list: Eye-cd8-positive, Alpha-Beta T Cell
